Organism: Homo sapiens
Source: miEAA, TransmiR Transcription factors precursor

microRNAs (4):
hsa-mir-10396a, hsa-mir-12136, hsa-mir-3648-2, hsa-mir-4485

microRNA set: CHD3
